ITIH6 (Homo sapiens): relations recorded in curated interaction databases

ITIH6 interacts with ANKS1A (BioGRID) [PMID 32296183]; CNPY4 (BioGRID) [PMID 33961781]; EVX2 (IntAct/BioGRID) [PMID 32296183]; FKBP14 (BioGRID) [PMID 33961781]; KPRP (IntAct/BioGRID) [PMID 32296183]; KRTAP6-1 (IntAct/BioGRID) [PMID 32296183]; NHSL3 (BioGRID) [PMID 33961781]; SMIM29 (BioGRID) [PMID 32296183]; TLX3 (IntAct/BioGRID) [PMID 32296183]; VENTX (IntAct/BioGRID) [PMID 32296183]; ZNF414 (IntAct/BioGRID) [PMID 32296183].